Organism: Gallus gallus
Source: Gene Ontology annotations
Aspect: biological process
Evidence codes: IBA biological aspect of ancestor; IEA electronic annotation

Genes annotated directly (3):
- CLSPN (claspin): involved in, IBA; IEA
- DONSON (downstream neighbor of SON): involved in, IEA
- TICRR: involved in, IEA; IBA

Genes annotated directly: involved in, IBA (4):
HUS1 TOPBP1 ZNF830 RAD17

GO term: mitotic DNA replication checkpoint signaling
A signal transduction process that contributes to a mitotic DNA replication checkpoint.
Identifier: GO:0033314
Synonyms: mitotic cell cycle DNA replication checkpoint; mitotic DNA replication checkpoint; S-M checkpoint; S-M DNA replication checkpoint; signal transduction involved in S-M checkpoint
Parent terms: is a DNA replication checkpoint signaling; is a mitotic DNA integrity checkpoint signaling; is a mitotic G2/M transition checkpoint
